neuron differentiation
Homo sapiens, Harmonizome dataset GO Biological Process Annotations 2023

The process in which a relatively unspecialized cell acquires specialized features of a neuron. (Gene Ontology, GO_0030182)

Link: http://amigo.geneontology.org/amigo/term/GO_0030182
Set type: biological process
Association: gene-biological process associations from curated gene annotations
Measurement: association by literature curation

Genes (174):
ACSL3, ACSL4, ALK, ANOS1, ASCL1, ASCL2, ATOH1, ATOH7, ATP2B2, ATP8A2, BCCIP, BHLHA15, BHLHE22, BHLHE23, BRINP3, BRSK1, BRSK2, BTG4, CASP3, CDK5, CDK5R1, CDNF, CFLAR, CTF1, CTNNB1,
DDIT4, DMD, DTNB, EMX1, EMX2, EN1, EN2, EPHA5, EPOP, ERBB2, ERBB4, ERCC2, ERCC3, ERCC6, FGF8, FOXA1, FOXA2, FOXN4, FUT9, FZD1, FZD10, FZD2, FZD3, FZD4, FZD5,
FZD7, FZD8, GLI2, GSX1, HAND2, HS6ST1, ID2, IER2, IL1RAPL1, INHBA, INSM1, INSM2, IRX1, IRX2, IRX3, IRX4, IRX5, IRX6, ISL2, ITM2C, LDB1, LHX1, LHX2, LHX3, LHX4,
LHX5, LHX6, LHX8, LHX9, LMX1A, LMX1B, LRP6, MANF, MAP2K1, MEF2C, MET, MTPN, MYEF2, MYO7A, MYT1L, NEUROD1, NEUROD4, NGRN, NIF3L1, NLGN4X, NOTO, NOVA2, NR4A2, NRBP2, NTRK2,
OPHN1, OTP, OTX2, PAX6, PBX1, PBX2P1, PBX3, PBX4, PCSK9, PHOX2A, PHOX2B, PIN1, PITX2, PITX3, POU3F2, POU4F2, PPT1, PTF1A, PTPRD, RNF112, RORB, RTN1, RTN3, RTN4, RUNX1,
RUNX2, RUNX3, RYK, SALL1, SHH, SMARCA1, SNPH, SOX11, SOX4, SPINK5, SPOCK1, SRF, TDP2, TENM1, TENM2, TENM3, TENM4, TGFB2, TGFBR1, THOC2, UGCG, UGDH, USH2A, VAX1, VAX2,
VEGFA, VSX1, VXN, WNK1, WNT1, WNT10A, WNT10B, WNT11, WNT16, WNT2, WNT2B, WNT3, WNT3A, WNT4, WNT5A, WNT5B, WNT6, WNT7A, WNT7B, WNT8A, WNT8B, WNT9A, WNT9B, XBP1
